abnormal habituation to a novel object
Mus musculus, Mouse Genome Informatics, Mammalian Phenotype annotations of single-gene genotypes

anomaly in the process in which there is a progressive decline of behavioral response probability with an exposure to a novel object

Identifier: MP:0011621
Parent terms: is a abnormal response to novel object; is a abnormal habituation

Genes whose perturbation gives this phenotype (1):
- Nat8l (N-acetyltransferase 8-like): Nat8l<tm1Atni>/Nat8l<tm1Atni> PMID:22940080
